# interleukin-6 binding

Organism: Macaca mulatta
Source: Gene Ontology annotations
Aspect: molecular function
Evidence codes: IEA electronic annotation

Binding to interleukin-6.

Genes annotated directly (2):
- IL6ST (interleukin 6 cytokine family signal transducer): contributes to, IEA
- IL6R (interleukin 6 receptor): enables, IEA

Identifier: GO:0019981
Synonyms: IL-6 binding
Parent terms: is a growth factor binding; is a cytokine binding
